Organism: Homo sapiens
Source: GenCC gene-disease validity submissions

Genes (1):
- CPA6 (carboxypeptidase A6): limited (autosomal recessive, Ambry Genetics)

Disease: febrile seizures, familial, 11
Identifier: MONDO:0024566
